# serotonin response variant

Organism: Caenorhabditis elegans
Source: WormBase phenotype annotations

Animals exhibit variations in the response to the addition of serotonin compared to that observed in control animals. Serotonin is a monoamine neurotransmitter.

Genes whose perturbation gives this phenotype (4):
- flp-1 (SQPNFLRF-amide): (allele) WBPaper00003951
- egl-4 (cGMP-dependent protein kinase;cGMP-dependent protein kinase egl-4): (allele) WBPaper00056790
- elpc-3 (Elongator complex protein 3): (allele) WBPaper00056790
- pkg-2 (Protein kinase domain-containing protein;cGMP-dependent protein kinase): (allele) WBPaper00056790

Further genes annotated to more specific terms (74):
acy-1 atgl-1 C05D2.11 cnb-1 cnp-3 daf-4 dop-5 egl-11 egl-12 egl-13 egl-14 egl-15 egl-17 egl-19 egl-2 egl-20 egl-21 egl-23 egl-24 egl-26 egl-27 egl-28 egl-30 egl-31 egl-32
egl-33 egl-34 egl-36 egl-37 egl-38 egl-6 egl-8 egl-9 exp-2 exp-3 gon-14 her-1 K06C4.20 kcc-2 lin-29 lin-7 mab-17 mod-1 mpz-1 nhr-76 nmgp-1 paqr-2 scpl-1 sdc-1 sem-3
ser-1 ser-3 ser-4 ser-5 ser-6 ser-7 srf-4 srf-8 srf-9 sup-10 sup-9 T19A6.1 tax-6 unc-10 unc-103 unc-36 unc-43 unc-53 unc-54 unc-58 unc-59 unc-8 unc-85 unc-93

Identifier: WBPhenotype:0001232
Parent terms: is a drug response variant
Child terms with annotated genes: serotonin induced pumping variant (7); male tail curling serotonin variant (5); locomotion rate serotonin variant (6); egg laying serotonin variant (62); serotonin induced fat reduction variant (4)
